Organism: Homo sapiens
Source: Harmonizome dataset Klijn et al., Nat. Biotechnol., 2015 Cell Line Gene Expression Profiles
Set type: cell line
Association: gene-cell line associations by differential expression of gene across cell lines
Measurement: gene expression by RNA-seq

High expression (475):
RPSA, EIF3I, GLA, SOCS6, ATG12, RAP1B, RP2, EID3, CLU, TRIM6, HOXA5, SPATS2, MRPS15, HPSE, NAA35, TICAM2, CDIN1, RTTN, SLC39A8, SAXO6, IBTK, PRDX1, KPTN, MMACHC, NOMO1,
MED18, NRDC, VMP1, DENND1A, SLC25A17, KIAA1191, PSMD6, C5orf24, HMOX1, TARBP2, COPS4, B4GALNT1, EML4, AMDHD1, SKAP2, METTL21A, CTSL, KRR1, SMARCA1, AKAP12, SLC26A10P, CBR1, TXNDC12, CABYR, TAF1B,
HSPA4, ODF2L, STARD4, ALAS1, MID1, DENND5B, ANGPTL4, PIR-FIGF, LOC100133286, GCLM, KLHL15, PSMA5, FANCC, GNG5, PTGES3, RNFT1, CSGALNACT1, TMEM88, PDE4B, MAMSTR, PIR, ASCC1, TMED7-TICAM2, HNRNPA0, TMSB4X,
GLI1, RPF1, OSGIN1, TTC39C, NFU1, TXNRD1, GRAMD1B, RPS6KB1, AKIRIN1, ACTG1, RDH10, BAIAP2L1, TMEM237, ISCA1, HTATIP2, HOXA3, CCT4, KPNA6, ACOT9, SH3GLB1, NR4A3, PLCXD1, BMERB1, NR4A1, PRKACB,
SLC7A2, EGLN1, AP3S1, TFPI, PLEKHG2, GSR, PRELID3B, CHMP1B, MAFG-AS1, MEIOB, MYG1, CPM, IGF1R, BCORL1, SPACA9, TRIM6-TRIM34, COPZ1, TM2D1, VTA1, ZNF558, PHKA1, SLC38A2, MRNIP, SLC4A7, NQO2,
STX10, BIRC5, H1-2, TMED5, NTN4, SRA1, CFAP418, RAD50, FTL, IFT22, RDX, PLD3, SLC35E3, XTBD1, MRPL22, COPS6, PTGR1, NUDCD2, SPTSSA, ID3, RPAP3, JCAD, FERMT2, RARB, ATXN1,
KCNH3, NRG4, PITPNC1, USP33, NUDT2, PLIN3, PHTF1, RABEPK, SFXN1, LARP4, VKORC1L1, INTS10, GCLC, RTCA, PRDX4, EIF2B3, TENT5A, CBR4, C5orf15, TXNL1, HS2ST1, MBTPS2, CORO6, TBL1X, ATP8B3,
ARL13B, DNTTIP2, SIX5, RTBDN, C17orf58, LRIF1, CYB5B, TIMP1, POR, SUOX, FUT2BP, PIERCE2, SRXN1, RPL41, MEIS2, ZC2HC1C, SSX2IP, BBS10, C1QL4, DEPDC1, TXNL4A, CCNYL1, ZNF200, FUNDC1, FDX1,
PBK, SNRNP40, ADGRG6, CD14, IQCC, HMMR, PRKAG2, ADGRG2, TRIM7, TMX3, ANKRD13C, EFR3B, ERRFI1, ARL4A, TMED7, NFYC, TBC1D32, NAIF1, TIAM1, FAM199X, SLC17A7, CSNK1G3, CDC20, FAAHP1, WDR45,
PSMD1, NUP107, MFF, ETF1, CAP1, ZP3, TTC1, SPDL1, PTP4A1, EFNA5, F2RL1, DNAJB4, ISYNA1, KTN1, MYADM, BMP6, PLAC8, PTPRH, PLPP3, APRT, YWHAG, MYOM1, GTF2E2, SPOCK1, CAPZA1,
TFE3, ANG, RGS20, ZMYM1, FGD1, NHP2, GPKOW, STAT3, AFF4, ELK1, WDR55, HCCS, HHIPL2, TXN, SRP19, COA6, CYP51A1, TUBD1, CLTC, CNPY2, CCT2, ME1, CSNK1A1, ABHD8, ADSS1,
ABCG2, NOL11, MYH15, CP, UTP11, TIMM21, PTCH1, PTRH2, CREM, NPM1, RNASE4, RPL17, SLC71A1, GPAT3, TTC27, ZFR2, GDE1, FAABTP, ZNF407, TPBG, OLFM2, CA11, RPS10, POMGNT1, NR4A2,
TAF12, LINC01465, PSMB5, RND2, SBSPON, RASL11A, WDR13, PTPRN, TMEM41B, TMTC3, UBA1, FNBP1, EGR1, RPS7, ZNF271P, ALS2, MAP3K12, DHRS2, GEMIN6, PKN2, NKAP, FPGT, SCG2, RPS6KA3, TRAPPC3,
TLE6, USP12, SGK1, LRP10, ANKRD50, PTPN12, MDH2, NME1, SUSD5, MOSPD1, SOWAHC, GABARAPL1, ZHX1-C8orf76, LIN54, COQ2, AHI1, BCO2, SERTAD3, CHD5, RXYLT1, HARS1, EXTL2, RPL17-C18orf32, ZFX, SNX17,
THSD4, MIR1915HG, HINT1, C8orf76, GNAI1, MAGED1, DHRS3, YTHDF2, ARRDC2, PA2G4, CFAP36, LRWD1, WASHC5, DPY19L1, OSMR, RARS1, PQBP1, SERTAD1, TFCP2, MGARP, NDUFB11, FAM114A2, SKIDA1, DNAJB1, CYP51A1-AS1,
BZW1, USP15, SHC1, ZNF516, HECTD2, MAML3, CCDC74A, RACGAP1, TMEM53, SGO2, PHLDA1, LINC00963, CEP112, CFL1P1, ANTXR1, PRKCA, PTGES, ZMYM4, CBX8, PHACTR4, HOXC6, SUV39H1, SLC9A7, MAP2, PRPS1,
DNAJC1, COIL, MAP3K8, SNX22, STXBP4, CACHD1, YWHAQ, CCT7, HSD17B10, HERC4, ANKRD34A, CFL2, UBLCP1, KPNA2, ATP7A, H3C2, PCLO, CUL4B, APOO, PLEKHH2, VGF, H2AC7, CDCP1, HABP4, ZNF236,
AIFM1, DLGAP1-AS2, GCFC2, UXT-AS1, GATA3, ZNF41, SLC30A4, PSAP, PEG10, EGFL7, EEIG2, NID2, ITSN1, TNFSF4, APOC1, FOS, H2BC12, LIN7B, ATP11A, TXNDC15, PPIC, TNFRSF19, PSMG3, PWWP2A, GFPT2,
TAF13, MEIOC, BOLA2, CCDC28B, PROS1, CFAP206, PROCR, TMEM220, CCDC34, HSPA9, CHM, CD99, ADNP2, PSMB7, PSPH, RPL9, BIRC3, PSMA4, GSTM3, MIR3655, BBS4, MIR4775, EIF3IP1, KTN1-AS1, SMAD1

Low expression (580):
ZGPAT, SNORA71B, MCTS2, SMG7-AS1, HNRNPUL2, POFUT4, STK11, MIR658, LINC00235, STAG3L3, GCNT7, LOC100289230, SDCBP2, PYROXD2, SNORA56, SYNE4, HNRNPUL2-BSCL2, CALML4, NRIP2, TMEM240, N4BP2L1, LOC100506606, PI4KAP1, LOC284837, ACTL10,
SNORD15A, S100A1, ZFTRAF1, GPHRA, IGFALS, HSD17B8, SNORA72, VAC14-AS1, FAM184B, RAD9B, SNORA32, MYH7B, SDHAP2, CIRBP, FAM87B, MIR647, CYP3A7, SNORA66, CD27-AS1, SLC25A34, CHCHD7, ANKMY1, MIR548D1, LOC100505716, C16orf86,
MMP24, NCBP2AS2, PPP1R3E, GPX1, SH3BGRL3, MIR25, VMAC, SNORD89, TSNARE1, SMG1P3, DUSP28, GAL3ST3, SGPP2, GSDMA, GRIN2C, ZAN, LRRC24, MIR4453, NUDT4, DNAJB13, IFT46, HLA-DOB, MROH1, LOC728024, MIR590,
ACTA1, SLC41A3, ZNF688, KDM5A, KANSL1-AS1, FP6628, PAN3-AS1, GREP1, ITFG2, LOC100506486, LRRC14, FLJ21408, MARCHF1, LOC729162, ASIP, MIR548AA1, CPNE5, IRF7, WASH7P, MAP3K7CL, UQCRFS1, LOC100134822, SLC22A1, ZNF619, PAAF1,
EVA1B, LOC100505620, ABHD16B, WDR97, FOXO3, ZFAND2B, SNORA60, FN3KRP, SCARNA15, PTPRCAP, PDPK1, RAD52, SLC25A16, PITPNM3, GNG3, PLCB2, PARGP1, FTH1P3, ITPKB, LOC100505870, TMEM160, LOC100508782, LOC81691, CBFA2T2, FRMD4A,
LOC100506674, AKR7A3, TRIM17, SNORD18C, SNORA50A, MIR4321, IL18BP, NPHP3-AS1, TYW1B, DLG1-AS1, PIPOX, SNORD5, SLC7A6OS, ZNF275, LOC100505564, TNFSF13B, TRIM39, GRIK1, NAPRT, FBXL6, KCNIP4, BTBD18, NPIPB5, TP53, LTB,
ZBTB49, VWCE, AKR7A2, CTU1, VEPH1, LOC100287329, NAAA, MT-TM, PEX11B, PSPN, CYB561D1, LOC100133039, LOC150776, NRM, ADCK5, CES3, PISD, MIR1226, OSBPL7, KLHDC9, LENG9, SNORA71E, SPCS2, ZNF250, NNT-AS1,
OSBPL2, LOC100132356, MBNL3, ZNG1F, KLC4, IVD, ADCY10, SNORA25, MNMIP1, SENP8, FANCF, PPIF, MIR3620, ZNF26, SORBS3, CKMT2-AS1, SNORA29, ELMO3, JRK, ASB16, ADPGK-AS1, TNFRSF18, KRTCAP3, TMPRSS9, CMBL,
SERPINF2, SNORA75, MACROD1, INE1, SPATA9, SNORA5B, C1orf220, C8orf82, LOC100130157, ZNF707, INAFM2, WASHC3, ADAM1A, SLC9A8, LOC100652972, LOC100130548, LOC645405, LOC100270804, LOC100507306, LOC100127974, PBLD, SNORD84, FAM229A, KCNJ13, ASB16-AS1,
DEXI, TRIP6, CHMP4B, MAP3K1, JMJD8, CFAP126, PDZK1, MIR4453HG, TMT1A, CERT1, NEK8, CDK5RAP3, SLC37A4, LINC00652, CIDEB, LOC100093631, PAK1, EBLN2, YPEL3, TIMM23B, SNN, BBS1, PDXDC2P, LOC642361, MT1F,
WNK1, SCARNA13, LPAR2, TNKS2-DT, VAC14, USP30, LYSMD4, LOC100506276, WDR37, ZNF812P, SUGP1, LOC440028, POU2F2, CHKB-DT, TAPBPL, HLA-G, CREG1, MIR324, AGAP6, NF1, ZKSCAN8P1, HIRIP3, YBX3P1, LSM14B, SPATA2,
CD27, SNORD12B, LPXN, SLC35A5, NNT, SNHG11, SLC37A2, DDX51, FABP6, PDXK, CAPS, SNORA24, ZNF16, RMI2, FRAS1, DHRS11, USP49, SNORD14B, LOC100506114, HEXA, TMEM161B, CD101, ENKD1, RALY, TCFL5,
CEMP1, SNORD19, RXRB, HAUS5, MTBP, RBFOX3, LOC728715, TASP1, ZNF552, LINC00115, LOC439994, STOML1, LAT, AGER, MIR570, RNF121, TMEM44-AS1, ALOX12, MIR1306, NPIPB3, DYRK1B, JMY, LOC90834, DNAI7, LY6G5C,
HDAC10, CDK5RAP1, CTSW, PMS2P9, WDR24, AKR7L, BMS1P4, TTC41P, CEP72, NNAT, LIME1, SNORA9, SLC9A3-OT1, GMDS, SH3BP2, FBXL14, PYCARD, ZDHHC11B, LINC01126, DDX11, WFIKKN1, ZNF324, ZNF519, APBA1, TYSND1,
LINC00526, SPICE1, PEX10, C1orf159, ACAD10, SLC7A5P2, TACR2, TMEM222, LOC730081, ZHX2, MYO18A, TNFRSF13C, GJC2, METTL26, ZNF561-AS1, SETD6, SAMD10, SGK2, PLEKHM1, RPS15AP10, DDX12P, NUDT13, NOMO3, ARHGAP27P1, WRNIP1,
RAPSN, AURKC, PARP10, PLAG1, MIR4691, GSDMD, MOB2, DHFR, DUSP7, LOC155060, CIDEC, SNORA1, LOC220729, PABPC3, LRRCC1, WHAMM, S100A14, VMA22, RPL32P3, POU5F1, LOC100506804, TOP1P1, SRD5A1, WWP2, RFXAP,
MRPS14, SMG1P7, CACNA1I, ACADS, ZNF17, MIR570HG, ZGRF1, TTLL11, CASS4, LOC100272217, PIGU, PLB1, SNORD20, NUDT4B, TMED10P1, STX16-NPEPL1, ZNF623, LOC100507071, LOC100134368, SNORD59B, ACOX3, PXMP2, LTB4R2, DCUN1D2, RYR3,
SUMO3, ANKRD27, KANSL1, LRRC37A2, FAR2, MORC2-AS1, RPL19P12, CKMT2, LOC400099, ZNF133, ZNF664-FAM101A, LIPT2, MED21, SNORD62B, SELENOH, MICAL2, CCDC77, PI4K2B, TMEM175, DGLUCY, AMY2B, DYNLT4, RGL4, ZNF252P, ZNF213,
ARFGAP2, C12orf76, EP400P1, BLOC1S3, PAIP1, CATSPER2, SNORD56, MTHFSD, CCNP, ANKS3, MIR3610, TMPRSS5, KLHL26, MDP1, STX5, SNORA8, IKZF5, KMT5B, SNORD10, ANKRD36, ACRBP, ANKRD9, ZBTB3, MIR4746, SP2,
AARSD1, PTGS1, GLMP, COBLL1, YTHDF1, SPSB3, FBXL8, MASP2, ZSWIM9, MED30, ANO1, CRPPA, LTBR, GRK4, LOC100133331, SLC43A3, RAB30-DT, CFAP251, MAPK13, ADCY10P1, DOP1A, CIMAP2, YTHDC1, RASL10B, FOXH1,
BCL2L1, PELI3, MGC15705, FAM110A, MKRN2OS, TELO2, SNORD14A, SLC30A1, ARHGAP30, HSF2BP, SDHAP1, ZNF212, SNORD31, RENBP, FMO4, ADIPOR2, MSL2, DZANK1, TTC3P1, FAT2, SNORD44, TAPT1-AS1, AGAP5, CHKA, MIR93,
RTL10, TCTN2, MSS51, UBOX5, TXNIP, NLK, CNPPD1, ANKZF1, BFSP2, SETD4, MIR17HG, LOC100506325, RPS6KL1, ATG3, TOLLIP, DLG1, CABLES2, DIP2A, RETREG3, SNORD24, SNORD52, PKP4, GPR68, MBTD1, LOC100128908,
C20orf204, FMN1, CORO7, BLCAP, CALHM2, KIAA1614, CHD6, FAM219B, ZNF710, STUB1, TP53RK, TMEM62, LOC399491, TEF, ZBED3, LPAR5, NPAT, ZNF785, TAPT1, ZSCAN16, MIR4517, SCART1, SPRING1, ZMIZ1, STON2,
FBXW7, STX3, SERINC4, LY6G5B, MROH6

Gene list: RERF-LC-MS
